Transcription factor: fkh-10 (Fork-head domain-containing protein)
Species: Caenorhabditis elegans
Database: TransmiR v3, ChIP-seq

Level 1: binding at a predicted promoter (2):
cel-mir-249, cel-mir-356a
